# propionyl-CoA biosynthetic process

Organism: Gallus gallus
Source: Gene Ontology annotations
Aspect: biological process
Evidence codes: IEA electronic annotation

The chemical reactions and pathways resulting in the formation of propionyl-CoA.

Genes annotated directly (1):
- ACAT1 (acetyl-CoA acetyltransferase 1): involved in, IEA

Identifier: GO:1902860
Synonyms: propionyl-CoA anabolism; propionyl-CoA biosynthesis; propionyl-CoA formation; propionyl-CoA synthesis
Parent terms: is a fatty-acyl-CoA biosynthetic process; is a propionyl-CoA metabolic process
